promoter-specific chromatin binding
Bos taurus, Gene Ontology annotations

Binding to a section of chromatin that is associated with gene promoter sequences of DNA.

Identifier: GO:1990841
Parent terms: is a chromatin binding
Aspect: molecular function
Evidence codes: IBA biological aspect of ancestor; IEA electronic annotation; ISS sequence or structural similarity

Genes annotated directly (15):
- PCGF2 (polycomb group ring finger 2): enables, IBA
- MSL3 (MSL complex subunit 3): enables, IBA
- TP63 (tumor protein p63): enables, IBA; IEA
- PCGF1 (polycomb group ring finger 1): enables, IBA
- ZNF750 (zinc finger protein 750): enables, ISS; IBA; IEA
- DHX9 (DExH-box helicase 9): enables, IEA; ISS
- DNMT1 (DNA methyltransferase 1): enables, ISS
- MYOD1 (myogenic differentiation 1): enables, ISS
- GTF2B (general transcription factor IIB): enables, IEA; ISS
- EED (embryonic ectoderm development): contributes to, IEA
- GTF2F1 (general transcription factor IIF subunit 1): enables, ISS; IEA
- YY1 (YY1 transcription factor): contributes to, IEA
- EGR1 (early growth response 1): enables, ISS
- BMI1 (BMI1 proto-oncogene, polycomb ring finger): enables, ISS; IBA; IEA
- TP53 (tumor protein p53): enables, ISS; IBA

Genes annotated directly: enables, IEA (31):
ATF2, CHD7, E2F4, ERCC1, ERCC3, ERCC4, FOSL1, FOXC1, FOXC2, GLI2, HDAC1, HNF1B, KAT8, KDM1A, KLF4, LHX3, MACROH2A1, MED1, NIPBL, NR3C1, NRL, NUP98, POU4F2, RBL1, SETDB1,
SIRT1, SMAD3, SUZ12, TRIM28, ZC3H4, ZNF609
